# dynein complex binding

Organism: Xenopus laevis
Source: Gene Ontology annotations
Aspect: molecular function
Evidence codes: IDA direct assay; IEA electronic annotation; IPI physical interaction; ISS sequence or structural similarity

Binding to a dynein complex, a protein complex that contains two or three dynein heavy chains and several light chains, and has microtubule motor activity.

Genes annotated directly (4):
- dnaaf8.L (dynein axonemal assembly factor 8 L homeolog): enables, IDA PMID:33263282; IPI with dnai2.S PMID:33263282; IEA
- fmr1.L (fragile X messenger ribonucleoprotein 1 L homeolog): enables, ISS
- fmr1.S (fragile X messenger ribonucleoprotein 1 S homeolog): enables, ISS
- ppp1r42.L (protein phosphatase 1 regulatory subunit 42 L homeolog): enables, ISS

Genes annotated directly: enables, IEA (7):
- bicd1.L (BICD cargo adaptor 1 L homeolog)
- bicd1.S (BICD cargo adaptor 1 S homeolog)
- bicd2.L (bicaudal D homolog 2 L homeolog)
- bicd2.S (bicaudal D homolog 2 S homeolog)
- cenpf.L (centromere protein F L homeolog)
- pafah1b1.L (platelet activating factor acetylhydrolase 1b regulatory subunit 1 L homeolog)
- pafah1b1.S (platelet activating factor acetylhydrolase 1b regulatory subunit 1 S homeolog)

Identifier: GO:0070840
Parent terms: is a protein-containing complex binding
